Organism: Mus musculus
Source: Enrichr library ENCODE Histone Modifications 2015 (part 2 of 2)
Set type: genes marked by a histone modification in a cell type, from ChIP-seq
Resource: http://genome.ucsc.edu/ENCODE/downloads.html

Genes, continued:
Marchf4, Marchf8, Marf1, Mark1, Mark4, Mars1, Masp1, Mast1, Mast3, Mast4, Matcap2, Matk, Mau2, Mavs, Mbd1, Mbd4, Lpcat4, Mc4r, Mcc, Mccc2, Mcidas, Mcm3ap, Mcm4, Mcoln3, Mcph1,
Mdh1, Me2, Me3, Meaf6, Med12, Med13, Med13l, Med17, Med25, Med26, Med8, Mef2b, Megf6, Megf9, Mei4, Meiob, Meis3, Memo1, Mertk, Met, Metap1, Metap1d, Mettl1, Mettl13, Mettl17,
Mettl23, Mettl26, Mettl28, Mfap1b, Mfap3, Mgarp, Mgat4b, Mgst1, Mgst3, Micu3, Mief1, Mier1, Mims1, Mir1199, Mir143, Mir152, Mir187, Mir1907, Mir1932, Mir199b, Mir200c, Mir207, Mir210, Mir219a-1, Mir292,
Mir302a, Mir3078, Mir3093, MIR3096B, Mir330, Mir375, Mir3968, Mir5126, Mir5132, Mir671, Mir677, Mir707, Mir713, Mis12, Mis18a, Mitd1, Mitf, Mixl1, Mknk1, Mlkl, Mlph, Mmachc, Mmd2, Mmp16, Mmp23,
Mmp28, Mms22l, Mmut, Mob1b, Mob4, Mocos, Mocs2, Mocs3, Mogs, Morc2b, Mov10l1, Mphosph6, Mplkip, Mpp3, Mpped1, Mpv17, Mpzl1, Mpzl3, Mrc2, Mre11a, Mrfap1, Mrm2, Mroh1, Mroh5, Mrpl1,
Mrpl21, Mrpl27, Mrpl32, Mrpl37, Mrpl39, Mrpl46, Mrpl48, Mrpl51, Mrpl52, Mrpl53, Mrpl55, Mrpl57, Mrps11, Mrps12, Mrps14, Mrps16, Mrps23, Mrps27, Mrto4, Ms4a4d, Msh3, Msl1, Msrb1, Msrb2, Mt2,
Mta1, Mtbp, Mtcl3, Mtcp1, Mterf2, Mtf1, Mtg2, Mthfsl, Mtif2, Mtmr10, Mtmr12, Mtmr2, Mtmr7, Mtnr1a, Mtnr1b, Mtor, Mtrex, Mturn, Mxd4, Mycbpap, Myl12b, Myl9, Myo16, Myo19, Myo3a,
Myo9b, Myocd, Myrip, Mzt1, Naa35, Naa50, Naa60, Nacc1, Nadsyn1, Nagk, Napepld, Narf, Nat8f4, Nat9, Nav1, Nav2, Ncam2, Ncapd3, Ncapg, Ncapg2, Ncaph, Ncbp2as2, Ncoa7, Ncstn, Ndor1,
Ndrg2, Ndufa10, Ndufa2, Ndufa9, Ndufaf8, Ndufb2, Ndufb5, Ndufb6, Ndufs2, Ndufs7, Nebl, Nectin3, Nedd8, Nek4, Nek9, Nelfe, Nell1, Neo1, Nes, Neurl1b, Nf1, Nfatc1, Nfatc2, Nfatc4, Nfe2,
Nfe2l1, Nfil3, Nfkbib, Nfkbil1, Nfya, Ngdn, Ngly1, Nhsl1, Nhsl3, Nicol1, Nip7, Nipal4, Nipbl, Nipsnap3a, Nkapl, Nkx1-2, Nkx3-1, Nkx6-1, Nlk, Nln, Nlrp5-ps, Nme6, Nmral1, Nmt1, Nmu,
Noa1, Nod2, Nol10, Nol3, Nol6, Nol8, Nop14, Nos3, Notch4, Noxa1, Npat, Npdc1, Npepps, Nphp1, Nphp3, Nphs2, Npl, Npr2, Nprl3, Npy4r, Nqo1, Tec, Nrdc, Nrip3, Nrp2,
Nrros, Nrsn1, Nrtn, Nsa2, Nsdhl, Nsg1, Nsmce1, Nsrp1, Nsun2, Nsun7, Nt5c, Nt5c1a, Nt5c2, Nt5c3, Nt5e, Nt5m, Ntan1, Ntf3, Ntf5, Nthl1, Ntn5, Ntpcr, Ntsr1, Nub1, Nucb2,
Nudt1, Nudt14, Nudt18, Nudt22, Nudt7, Nudt8, Nuf2, Numb, Nup155, Nup50, Nup58, Nup85, Nup88, Nxpe3, Nxph2, Nxph4, Oas1c, Odad2, Odad4, Ogg1, Olfm1, Olfm3, Olfml2a, Olfml2b, Onecut2,
Opa3, Opcml, Oprd1, Optn, Orai2, Orc3, Ormdl1, Osbp, Osbp2, Osgepl1, Osgin2, Osmr, Osr1, Otop3, Otulin, Otx1, Ovol1, Oxct2b, Oxld1, P2rx2, P2rx4, P2rx5, P3h1, P4ha2, P4ha3,
P4hb, Pabpc1l, Pabpc4l, Pabpc5, Pacsin1, Pacsin3, Padi4, Paics, Pak1ip1, Pak3, Pak6, Palm3, Pals1, Pamr1, Pan3, Paox, Papolb, Paqr6, Paqr7, Parp12, Parp14, Parp2, Parp6, Parpbp, Patl1,
Paxbp1, Paxip1, Pbx3, Pcca, Pcdh18, Pcdh8, Pcdha1, Pcdha7, Pcdhac2, Pcdhga10, Pcdhga6, Pcdhgb1, Pcdhgb4, Pcdhgb5, Pcdhgb6, Pcdhgb7, Pcid2, Pcsk2, Pcsk7, Pcyt1a, Pdap1, Pdcl3, Pde1b, Pde4a, Pde4dip,
Pde6d, Pde7a, Pdhx, Pdia3, Pdk2, Pdk4, Pdlim3, Pdlim4, Pdp1, Pdss2, Pdzd11, Pear1, Pecam1, Pecr, Pelo, Penk, Per2, Per3, Pex10, Pex11a, Pex11g, Pex12, Pex3, Pex5, Pfn1,
Pgap2, Pgap3, Pgbd1, Pgcka1, Pigf, Pgls, Pglyrp1, Pgpep1, Pgp, Pgpep1l, Pgr15l, Pgrmc2, Phb2, Pheta2, Phf1, Phf19, Phf2, Phka1, Phka2, Phlda2, Phox2a, Phpt1, Phtf1os, Phtf2, Phyhipl, Pigb,
Pigbos1, Pigg, Pigt, Pigu, Pik3ap1, Pik3c2a, Pikfyve, Pimreg, Pip4k2b, Pip4p1, Pip4p2, Pisd, Pitpnb, Pitpnm3, Pitrm1, Pitx3, Piwil2, Pkd1l3, Pkd2l2, Pkdcc, Pkia, Pkn2, Pkp1, Pla2g10, Pla2g2c,
Pla2g7, Pla2r1, Plbd1, Plcxd2, Pld2, Plek2, Plekha2, Plekhb2, Plekhg6, Plekhj1, Plekhm1, Plekhm2, Plekho1, Plgrkt, Plin2, Plk1, Plk5, Plod1, Plpp4, Plppr1, Plppr5, Pls1, Plvap, Ccn3, Plxnb1,
Pmpca, Pms2, Pnck, Pnma2, Pnmt, Pno1, Pnpla8, Pnpo, Poc1a, Podxl, Pofut2, Pold2, Pold3, Pold4, Poldip2, Pole3, Pole4, Poli, Poln, Polr1c, Polr2j, Polr2k, Polr3d, Pomc, Pomgnt1,
Pomt1, Pop4, Popdc1, Porcn, Pot1a, Pou2f3, Ppara, Ppat, Ppcs, Ppfia1, Ppig, Ppih, Ppil3, Ppm1g, Ppp1r12a, Ppp1r12c, Ppp1r13b, Ppp1r1b, Ppp1r21, Ppp1r36, Ppp1r3d, Ppp1r3f, Ppp2r3c, Ppp2r5b, Ppp2r5c,
Ppp3ca, Ppp3cc, Ppp4r3b, Ppp6r1, Ppwd1, Pqbp1, Prelid3b, Prep, Prepl, Prickle2, Prkaa2, Prkaca, Prkag3, Prkce, Prkch, Prkcq, Prkcz, Prkg2, Prkrip1, Prkx, Prmt2, Prnp, Proc, Prok2, Prokr1,
Prorp, Prorsd1, Prpf4, Prpf40b, Prpf6, Prr14, Prr15l, Prr16, Prr23a2, Prr3, Prrt2, Prss23, Prss35, Prss56, Prtg, Prxl2a, Prxl2b, Psd, Psma7, Psmb3, Psmc5, Psmc6, Psmd10, Psmd2, Psmd5,
Psme1, Psmg1, Ptcd2, Tep1, Pgf, Ptgfrn, Ptgis, Ptgr3, Ptpa, Ptpdc1, Ptpn18, Ptpn21, Ptpra, Ptprb, Ptprd, Ptrh1, Ptrh2, Ptrhd1, Pum3, Pus7l, Pusl1, Pxmp2, Pxylp1, Pygo1, Pygo2,
Pyurf, Qng1, Qrfp, Qrfpr, Qrfprl, Qrsl1, Qsox1, Qtgal, Qtrt2, R3hdm4, Rab10os, Rab11fip4, Rab18, Rab19, Rab22a, Rab24, Rab35, Rab3d, Rab40b, Rab40c, Rab42, Rab4b, Rab5if, Rab6b, Rab9b,
Rabgap1, Rabl2, Rac3, Rad1, Rad51ap1, Rad51ap2, Rad9a, Rad9b, Radx, Rala, Ralyl, Ramp2, Ramp3, Ranbp1, Ranbp6, Rap1gap2, Rap2a, Rap2b, Rapgef4, Rars2, Rasgef1a, Rasgrp1, Rasl10a, Rasl12, Rasl2-9,
Rassf1, Rassf5, Rassf6, Rassf7, Rassf9, Rb1, Rb1cc1, Rbfox3, Rbl1, Rbl2, Rbm12b1, Rbm12b2, Rbm15, Rbm43, Rbm4b, Rbm7, Rbmxl1, Rcan3, Rcsd1, Pan2, Recql4, Reep6, Rel, Rela, Relch,
Reps2, Rer1, Rere, Retreg1, Rexo2, Rexo5, Rfc4, Rfx1, Rfx4, Rfx7, Rgcc, Rgl1, Rgp1, Rgs10, Rgs12, Rgs6, Rhbdl2, Rhbg, Rhof, Rhog, Rhou, Ric8b, Rictor, Rimkla, Rimklb,
Rims1, Rims4, Rassf4, Rin3, Riok3, Ripply3, Rmi1, Rmi2, Rnasel, Rnaset2a, Rnd2, Rnf113a1, Rnf115, Rnf125, Rnf13, Rnf139, Rnf166, Rnf182, Rnf185, Rnf20, Rnf40, Rnft1, Rnh1, Rnmt, Robo3,
Rock1, Rock2, Rpa3, Rpap2, Rpf2, Rpl10l, Rpl7, Rpp25, Rprd1b, Rprd2, Rps6ka5, Rps6kb1, Rps6kb2, Rps6kc1, Rpusd3, Rsl1, Rsph3a, Rsph3b, Rsph9, Rspo3, Rspo4, Rspry1, Rtf2, Rtl5, Rtl8a,
Rtn2, Rtn4ip1, Rtn4r, Rufy1, Rundc1, Rusc2, Rwdd1, Rwdd2a, Rwdd2b, Rwdd4a, Rybp, S100a13, S1pr1, S1pr3, Sack1f, Sack1g, Sacm1l, Sacs, Samd5, Samm50, Sap30bp, Sap30l, Sass6, Saxo6, Sbf1,
Sbf2, Sbspon, Sc5d, Scaf11, Scaf8, Scamp1, Scarna2, Scfd1, Scg3, Scg5, Scgn, Sclt1, Scnn1a, Sco2, Scrn3, Scube1, Scube2, Sdc3, Sde2, Sdha, Sdhaf1, Sdhc, Sdk1, Sdr39u1, Sec11c,
Sec22c, Sec23b, Sec24c, Sec61a1, Sec61b, Secisbp2, Sel1l3, Selenok, Selenow, Sema4g, Sema6d, Senp3, Septin10, Septin2, Septin7, Septin9, Serac1, Serf1, Serhl, Serinc5, Sertad2, Sertad4b, Sesn3, Sestd1, Setbp1,
Setd1a, Setd3, Aig1, Sez6l, Sf3b6, Sfn, Sfrp1, Sfxn4, Sgcb, Sgcd, Sgk3, Sgo1, Sgo2b, Sh2b1, Sh2d4b, Sh2d5, Sh3bgr, Sh3bgrl, Sh3bgrl2, Sh3bgrl3, Sh3rf3, Sh3yl1, She, Shisa5, Shisa6, Shisa9,
Shisal2a, Shox2, Shroom1, Shroom3, Siah1b, Sir2l1, Sirt4, Sirt6, Sirt7, Six2, Six6, Ska2, Ska3, Skap2, Skic3, Slc12a2, Slc12a3, Slc15a1, Slc16a1, Slc16a12, Slc18a1, Slc19a3, Slc1a1, Slc1a6, Slc22a21,
Slc25a1, Slc25a12, Slc25a14, Slc25a15, Slc25a16, Slc25a24, Slc25a28, Slc25a4, Slc26a5, Slc29a3, Slc29a4, Slc2a10, Slc2a4, Slc31a1, Slc32a1, Slc33a2, Slc35b1, Slc35d1, Slc35d2, Slc35f5, Slc36a4, Slc38a11, Slc38a12, Slc38a9, Slc39a6,
Slc39a7, Slc41a1, Slc41a3, Slc43a2, Slc44a5, Slc46a3, Slc47a1, Slc49a3, Slc4a11, Slc4a4, Slc4a5, Slc50a1, Slc60a2-ps1, Slc60a2-ps2, Slc6a2, Slc6a20a, Slc7a4, Slc7a6os, Slc8a2, Slc9a3, Slc9a5, Slc9d1, Slco2a1, Slfn5, Slitrk2,
Slk, Sltm, Slx1b, Slx9, Smad3, Smad4, Smarca4, Smarca5-ps, Smarcd1, Smg6, Smg7, Smim1, Smim11, Smim43, Smim8, Smkr1-ps, Smndc1, Smoc1, Smoc2, Smpd1, Smpd2, Smpd5, Smpdl3b, Smug1, Snai2,
Snai3, Snap23, Snap47, Snd1, Snf8, Snhg10, Snip1, Snora24, Snora3, Snora64, Snord38a, Snord42b, Snord45b, Snord82, Snord93, Snrnp200, Snrnp27, Snrnp40, Snrpa, Snrpc, Snrpd3, Snx13, Snx14, Snx17, Snx19,
Snx21, Snx31, Snx4, Snx7, Acat2, Socs5, Sorcs2, Sord, Sort1, Sox7, Sp4, Spa17, Spaca1, Spag1, Spag16, Spag7, Spag8, Spag9, Spast, Spata18, Spata6l, Spata7, Spats2, Spats2l, Spc24,
Spef1l, Spef2, Spesp1, Spidr, Spin2c, Spink2, Spmap2l, Spmip5, Spn, Sppl2b, Spring1, Sprn, Spryd3, Spryd7, Spsb4, Sqor, Srcin1, Srek1ip1, Srgap1, Srp72, Srpra, Srr, Srsf11, Ss18l1, Ssbp3,
Ssh2, Ssna1, St13, St3gal4, St3gal6, St6gal2, St6galnac2, St6galnac4, St7, St8sia4, St8sia5, St8sia6, Stac, Stag1, Stag3, Stam2, Stambp, Stamos, Stard3nl, Stat2, Stat6, Stau2, Stbd1, Stc2, Steap1,
Steap4, Stil, Stim1, Stk31, Stk32a, Stk32b, Stk40, Stn1, Stox1, Stox2, Stpg4, STRA13, Strip2, Stx12, Stx18, Stx1b, Stx4a, Stx8, Stxbp5, Stxbp5l, Sugp1, Sugt1, Sult2b1, Sult4a1, Sun3,
Suox, Supv3l1, Surf1, Surf2, Sv2a, Svip, Swi5, Swt1, Syce1l, Syndig1l, Synj2, Synpo2, Synrg, Sypl2, Syt15, Syt16, Syt2, Szt2, T2, Tab2, Tab3, Tacc3, Taf12, Taf1b, Taf2,
Taf3, Tagln, Tap1, Tars3, Tatdn1, Tatdn2, Tbc1d1, Tbc1d16, Tbc1d2, Tbc1d32, Tbce, Tbl2, Tbl3, Tbx20, Tc2n, Tcaf2, Tcea2, Tcea3, Tcf25, Tcp11l1, Tdrd3, Tdrd5, Tead3, Tecpr1, Tecpr2,
Tedc1, Tef, Tefm, Tekt1, Tent5c, Tepsin, Tert, Tex12, Tex2, Tex22, Tex9, Tfb1m, Tfb2m, Tfdp1, Tfpt, Tgfb3, Tgfbi, Thap2, Thap6, Thap7, Thbs4, Them4, Thnsl1, Thoc1, Thoc6,
Thrsp, Thsd7a, Thumpd3, Thyn1, Timm10b, Timm21, Timm8a2, Tll2, Tm4sf5, Tm6sf2, Tm9sf1, Tma7, Tmed1, Tmed5, Tmem106a, Tmem106c, Tmem107, Tmem109, Tmem117, Tmem120a, Tmem126a, Tmem128, Tmem130, Tmem132b, Tmem139,
Tmem145, Tmem147, Tmem150a, Tmem154, Tmem167b, Tmem178, Tmem179b, Tmem18, Tmem19, Tmem200c, Tmem203, Tmem218, Tmem221, Tmem230, Tmem235, Tmem242, Tmem37, Tmem41b, Tmem44, Tmem45a, Tmem53, Tmem63a, Tmem65, Tmem87a, Tmem87b,
Tmem98, Tmem9b, Tmsb15b2, Tmt1a, Tmtc4, Tmub1, Tmub2, Tmx1, Tnc, Tnfaip1, Tnfaip2, Tnfaip6, Tnfaip8l1, Tnfaip8l3, Tnfrsf11a, Tnfrsf25, Tnfrsf8, Tnfsf12, Tnks, Tnpo2, Tnpo3, Tnrc6b, Toe1, Togaram1, Tom1l1,
Tom1l2, Tomm6, Tomt, Top1mt, Top3a, Topaz1, Tox3, Tpd52l2, Tpgs2, Tppp3, Trabd2b, Tradd, Traf3, Traf5, Trafd1, Trak2, Tram1l1, Trappc10, Trappc11, Trappc13, Trappc2l, Trdmt1, Trf, Trib3, Trim17,
Trim21, Trim34a, Trim39, Trim45, Trim47, Trim59, Trim62, Trim7, Trip13, Trip6, Trir, Trmt2a, Trmt2b, Trmt5, Trmt6, Trp53bp2, Trp53i13, Trp53inp2, Trpa1, Trpc5, Trpm2, Trpm6, Trpt1, Trrap, Trub2,
Tsc2, Tsen2, Tsga10, Tsix, Tspan31, Tspo, Tspyl2, Tspyl3, Tssc4, Ttc13, Ttc19, Ttc27, Ttc34, Ttc38, Ttc8, Ttc9, Ttf2, Ttll9, Ttyh3, Tubb3, Tubb4b, Tube1, Tubgcp2, Tubgcp4, Tvp23a,
Twf2, Twnk, Txn2, Txndc11, Txnrd2, Tyk2, Tyw1, Tyw3, U2af1l4, U2af2, U2surp, Uaca, Uap1, Uba2, Uba5, Ubac2, Ube2d-ps, Ube2e2, Ube2e3, Ube2f, Ube2l6, Ube2n, Ube2r2, Ube2s, Ube3b,
Ubl7, Ublcp1, Ubqln1, Ubr7, Ubtd1, Ubtd2, Ubxn10, Ubxn6, Ubxn8, Ufsp2, Ugcg, Ugdh, Ugp2, Unc50, Unc5a, Unc5c, Upb1, Upf2, Upf3a, Uqcc2, Uqcr10, Urah, Urm1, Uros, Ush1g,
Usp18, Usp25, Usp27x, Usp34, Usp4, Usp43, Usp44, Utp14a, Utp6, Uvssa, Uxs1, Uxt, Vamp4, Vamp5, Vars1, Vat1l, Vaultrc5, Vav3, Vcf1, Vcf2, Vdr, Vgll2, Vgll3, Vipr2, Vkorc1l1,
Vma21, Vma22, Vps13a, Vps13b, Vps25, Vps26b, Vps37a, Vps50, Vsig10, Vstm2a, Wapl, Wars1, Wasf1, Washc2, Wbp1l, Wdr1, Wdr19, Wdr3, Wdr31, Wdr41, Wdr6, Wdr62, Wdr72, Wdr77, Wdr83,
Wdr86, Wdr90, Wdtc1, Wfs1, Wif1, Wipf1, Wipf2, Wipi1, Wipi2, Wnk4, Wnt1, Wnt10a, Wnt2, Wnt4, Wnt6, Wnt9b, Wwc1, Wwc2, Xab2, Xaf1, Xkr4, Xpo5, Xpo7, Xrcc1, Rad51,
Xrcc5, Xrcc6, Xrn1, Xrn2, Ybey, Yeats4, Yes1, Yif1a, Yipf1, Yipf3, Yipf6, Yju2, Ypel1, Yrdc, Ythdc2, Zbed6, Zbtb1, Zbtb16, Zbtb2, Zbtb3, Zbtb45, Zbtb46, Zbtb47, Zbtb6, Zbtb7a,
Zbtb7c, Zbtb8b, Zbtb9, Zc2hc1c, Zc3h13, Zc3h18, Zc3h3, Zcchc18, Zdhhc14, Zdhhc4, Zdhhc6, Zdhhc7, Zdhhc8, Zeb1os1, Zer1, Zfand3, Zfand4, Zfc3h1, Zfp1003, Zfp1005, Zfp1008, Zfp110, Zfp114, Zfp119a, Zfp128,
Zfp146, Zfp182, Zfp185, Zfp2, Zfp202, Zfp213, Zfp235, Zfp260, Zfp286, Zfp300, Zfp319, Zfp345, Zfp369, Zfp36l1, Zfp37, Zfp382, Zfp383, Zfp39, Zfp395, Zfp40, Zfp407, Zfp408, Zfp426, Zfp428, Zfp442,
Zfp444, Zfp451, Zfp454, Zfp455, Zfp456, Zfp457, Zfp458, Zfp459, Zfp472, Zfp488, Zfp511, Zfp512b, Zfp516, Zfp551, Zfp560, Zfp568, Zfp572, Zfp579, Zfp592, Zfp595, Zfp597, Zfp598, Zfp607b, Zfp618, Zfp62,
Zfp637, Zfp641, Zfp661, Zfp672, Zfp688, Zfp689, Zfp696, Zfp709, Zfp738, Zfp740, Zfp759, Zfp764l1, Zfp771, Zfp777, Zfp780b, Zfp784, Zfp786, Zfp788, Zfp790, Zfp800, Zfp808, Zfp811, Zfp820, Zfp85, Zfp865,
Zfp9, Zfp92, Zfp93, Zfp932, Zfp933, Zfp934, Zfp935, Zfp936, Zfp937, Zfp94, Zfp942, Zfp946, Zfp947, Zfp948, Zfp953, Zfp959, Zfp960, Zfp963, Zfp975, Zfp976, Zfp994, Zfr2, Zfyve16, Zfyve19, Zfyve21,
Zhx3, Zim1, Zkscan2, Zkscan6, Zmat1, Zmym2, Zmynd15, Zscan20, Zscan29, Zswim2, Zswim5, Zw10, Zwint

Gene list: H3K4me3 ES-E14 mm9
